congenital anomalies of kidney and urinary tract syndrome with or without hearing loss, abnormal ears, or developmental delay
Danio rerio, Alliance of Genome Resources disease annotations

A syndrome characterized by variable congenital anomalies of the kidney and urinary tract and variable presentation of ear abnormalities, hearing loss, and global developmental delay that has material basis in heterozygous mutation in the PBX1 gene on chromosome 1q23.3 or deletion of a genomic region that includes the PBX1 gene.

Identifier: DOID:0112359
Synonyms: CAKUTHED
Parent terms: is a autosomal dominant disease; is a urinary system disease; is a syndrome; is a Multiple Abnormalities
Evidence codes: IEA electronic annotation

Associated genes (3):
- pbx1a (pre-B-cell leukemia homeobox 1a): implicated via orthology, IEA based on PBX1 (Hsa), Pbx1 (Mmu)
- pbx1b (pre-B-cell leukemia homeobox 1b): implicated via orthology, IEA based on PBX1 (Hsa), Pbx1 (Mmu)
- sona (SON DNA and RNA binding protein a): implicated via orthology, IEA based on SON (Hsa)
